Organism: Homo sapiens
Source: TISSUES (Jensen lab), knowledge channel; confidence from 1 to 5
Aspect: BrendaTissueOBO

Genes annotated directly: confidence 4, UniProtKB-RC (71):
- KIF1B (kinesin family member 1B)
- LANCL3 (LanC like family member 3)
- EVL (Enah/Vasp-like)
- UBE2F (ubiquitin conjugating enzyme E2 F (putative))
- HPGDS (hematopoietic prostaglandin D synthase)
- RSL1D1 (ribosomal L1 domain containing 1)
- SLC18A2 (solute carrier family 18 member A2)
- TMEM220 (transmembrane protein 220)
- ZNF439 (zinc finger protein 439)
- PIP4P1 (phosphatidylinositol-4,5-bisphosphate 4-phosphatase 1)
- GSS (glutathione synthetase)
- TRAF1 (TNF receptor associated factor 1)
- EFS (embryonal Fyn-associated substrate)
- LMBRD1 (LMBR1 domain containing 1)
- LSM1 (LSM1 homolog, mRNA degradation associated)
- THAP10 (THAP domain containing 10)
- C1QTNF3 (C1q and TNF related 3)
- CHRNB3 (cholinergic receptor nicotinic beta 3 subunit)
- CALB1 (calbindin 1)
- ZNF584 (zinc finger protein 584)
- RBP7 (retinol binding protein 7)
- ABHD5 (abhydrolase domain containing 5, lysophosphatidic acid acyltransferase)
- GFRA3 (GDNF family receptor alpha 3)
- JMY (junction mediating and regulatory protein, p53 cofactor)
- ADCY3 (adenylate cyclase 3)
- SDHA (succinate dehydrogenase complex flavoprotein subunit A)
- EML2 (EMAP like 2)
- MDH1 (malate dehydrogenase 1)
- GFRA1 (GDNF family receptor alpha 1)
- S1PR1 (sphingosine-1-phosphate receptor 1)
- PDE4C (phosphodiesterase 4C)
- NOTO (notochord homeobox)
- NDUFS1 (NADH:ubiquinone oxidoreductase core subunit S1)
- UFL1 (UFM1 specific ligase 1)
- RBM4B (RNA binding motif protein 4B)
- ZNF34 (zinc finger protein 34)
- RASGEF1A (RasGEF domain family member 1A)
- COX10 (cytochrome c oxidase assembly factor heme A:farnesyltransferase COX10)
- ZNF442 (zinc finger protein 442)
- ANGPT2 (angiopoietin 2)
- ROM1 (retinal outer segment membrane protein 1)
- SUN1 (Sad1 and UNC84 domain containing 1)
- CANT1 (calcium activated nucleotidase 1)
- GM2A (ganglioside GM2 activator)
- ANO10 (anoctamin 10)
- KCNMA1 (potassium calcium-activated channel subfamily M alpha 1)
- SLC16A4 (solute carrier family 16 member 4)
- BMPR2 (bone morphogenetic protein receptor type 2)
- KCTD18 (potassium channel tetramerization domain containing 18)
- CHRNA6 (cholinergic receptor nicotinic alpha 6 subunit)
- SOX14 (SRY-box transcription factor 14)
- UBE4B (ubiquitination factor E4B)
- TOR1A (torsin family 1 member A)
- TDRD5 (tudor domain containing 5)
- ZNG1B (Zn regulated GTPase metalloprotein activator 1B)
- DCTN6 (dynactin subunit 6)
- VMA22 (vacuolar ATPase assembly factor VMA22)
- ATIC (5-aminoimidazole-4-carboxamide ribonucleotide formyltransferase/IMP cyclohydrolase)
- SPRY2 (sprouty RTK signaling antagonist 2)
- TAF13 (TATA-box binding protein associated factor 13)
- KLF4 (KLF transcription factor 4)
- OMA1 (OMA1 zinc metallopeptidase)
- AZIN2 (antizyme inhibitor 2)
- MLH1 (mutL homolog 1)
- AKAP8L (A-kinase anchoring protein 8 like)
- MAPKAP1 (MAPK associated protein 1)
- ZSCAN1 (zinc finger and SCAN domain containing 1)
- TARDBP (TAR DNA binding protein)
- PTPRR (protein tyrosine phosphatase receptor type R)
- VASP (vasodilator stimulated phosphoprotein)
- GBGT1 (globoside alpha-1,3-N-acetylgalactosaminyltransferase 1 (FORS blood group))

Term: midbrain
The middle of the three primary divisions of the developing vertebrate brain or the corresponding part of the adult brain.
Identifier: BTO:0000138
Parent terms: part of brain stem
Child terms with annotated genes: substantia nigra (71)
